Phenotype: terminal web assembly
Species: Danio rerio
Database: ZFIN single-gene phenotypes, by affected structure or process
Description: The aggregation, arrangement and bonding together of a set of components to form a terminal web.
Identifier: GO:1902896
Synonyms: terminal web formation
Parent terms: is a cortical actin cytoskeleton organization; is a membraneless organelle assembly
Aspect: biological process

Genes whose perturbation gives this phenotype (2):
- rab11fip5a (RAB11 family interacting protein 5a (class I)): (process quality) rab11fip5a<co38/co38> ZDB-PUB-201002-158
- rab11fip5b (RAB11 family interacting protein 5b (class I)): (process quality) rab11fip5b<co40/co40> ZDB-PUB-201002-158
